Organism: Homo sapiens
Source: ChEA3 tissue library, fibroblast
Content: genes co-expressed with the factor in samples of this tissue

Co-expressed genes (300):
VPS37D, NR2F6, AC093166.3, ALG1L14P, KNDC1, FBXL19, FKBP8, MCRIP1, MAPK8IP1, SCAP, RP4-635A23.3, RABL6, ARVCF, GRAMD1A, TCF3, BTBD2, GCKR, RP3-432I18.1, ARHGAP45, CROCC, REPIN1, NECTIN2, EHMT2, PRB2, PKN1,
ITM2C, MTA1, OR10A5, PDZD4, CYBA, STRN4, IGSF9B, TBC1D16, MID1IP1, OBSL1, KCNQ2, NAT14, CELSR3, ADGRL1, TMUB1, SREBF2, PTOV1, TRIM28, LPCAT1, TEAD2, POLRMT, KIF26A, FAM131B, N4BP3, ZSCAN10,
IGSF8, EVI5L, RCOR2, BSG, CBS, TTLL12, BCR, IQSEC2, CABIN1, SPINDOC, TLE1, JPH3, UBALD1, TMEM259, PNPLA6, EEF2, ERBB2, USF2, CDC34, RNF44, ZNF444, CSNK1G2, LRFN4, ZBTB12, KLHDC3,
NBEAL2, TMEM151B, AC079767.3, TRIR, PPP2R1A, GRIK5, SMO, LLGL1, TMEM129, WNK2, CAMKV, MIB2, MYCN, ZNF358, PTPRU, RHPN1, ZFTRAF1, ATP13A2, TKT, CBX2, NEK2P2, NACC1, ZNF205, TMEM250, PTPA,
KCNG3, FASN, GAL3ST3, SLC75A1, EPHB4, ZNF787, NELFB, PHC1, RPS15AP10, RP11-463M14.1, CBLC, PLXNB1, RAC3, NOTCH1, FRAT2, NYAP1, DGKZ, TENT5B, FOXD3, CYP2E1, POR, LONP1, VPS51, ALPL, DGCR2,
SPTBN2, SCRIB, NECTIN1, LARGE2, PRSS50, CACNG7, SALL2, NHSL3, HCFC1, LYSMD4, GTPBP1, LRIG1, PTPRS, NMRK2, NOP53, STK11, CDIPT, LZTS2, SNN, CNPY3, MAZ, TMEM63B, RP5-1187M17.10, ANKRD24, ARHGAP4,
NSMF, RNF220, LMTK3, KDF1, TMEM94, INTS1, DNMT3B, CAPN15, CA11, RIMS4, AC012314.1, AC012314.2, AC012314.3, AC012314.4, AC012314.5, AC012314.6, PWWP2B, SBK1, EVA1B, LRP3, MMP17, CTXN1, RBM38, MAP7, SCAF1,
FSCN1, PBX2, PATZ1, SYT3, SNRPN, HSF1, CLDN6, LINGO1, PIK3R2, SYT6, TRAF7, GABBR1, PPP1R26, ZNF865, PDE9A, MEX3D, GLDC, TNFRSF8, PGAP6, FAAH, TMEFF1, TPRN, SLC25A29, VRTN, UNC13B,
TMEM240, DIPK1B, CCDC106, COL26A1, CACTIN, AKAP8L, PHF1, TBKBP1, IRF2BP1, PALM3, AP1M2, FLOT2, KCNK5, FGFR1, B4GALNT4, LHFPL4, PCDH1, SEPHS1, DDR1, PHF21B, GPS1, MARCKSL1, TMEM125, NIPSNAP1, TRIP6,
TAB1, CNMD, PRR36, ARAP1, TMEM132A, CCDC88C, TBC1D17, ARHGEF10L, ANO9, R3HDM4, MEGF8, HSD11B2, PPFIA3, PRMT1, RCC2, FRAS1, FOXO4, DAB2IP, KIF1A, TMEM278, DENND1C, FZD7, RFNG, SLC39A1, HIRA,
YBX2, PHGDH, SPINT1, UBE2O, PRR12, BCL9, GIGYF1, AGAP3, TTYH3, ATP13A1, TJP3, OLFM1, GIT1, REXO1, HDAC5, SH3RF3, UBA1, MED22, TSC22D4, UBTD1, ARF5, GOLGA2P7, TSNARE1, MAT1A, GPR143,
BAHD1, KIF3C, CACNA1B, CCAR2, GPC2, OPLAH, LIN28A, MEX3A, VANGL2, FADS2, MZT2B, PELP1, CACNA2D2, SEMA4C, FAM171A2, TRIM71, NCK2, ADRA2B, BEND4, SGTA, ACTN3, NELL2, CDK18, HCN4, UNC5A

Transcription factor: ZNF775 (zinc finger protein 775)
